# PD241818

Organism: Homo sapiens
Source: Probes & Drugs

Targets (4):
- AMPC: biochemical pActivity 4.05
- SMN1 (survival of motor neuron 1, telomeric): biochemical pActivity 4.45
- RAB9A (RAB9A, member RAS oncogene family): biochemical pActivity 5.45
- RORC (RAR related orphan receptor C): biochemical pActivity 5.25
